Organism: Homo sapiens
Source: Biocyc, Enrichment Map gene sets

Genes (14):
- CEL (carboxyl ester lipase)
- DAGLA (diacylglycerol lipase alpha)
- DAGLB (diacylglycerol lipase beta)
- LIPC (lipase C, hepatic type)
- LIPE (lipase E, hormone sensitive type)
- LIPF (lipase F, gastric type)
- LIPG (lipase G, endothelial type)
- LPL (lipoprotein lipase)
- PNLIP (pancreatic lipase)
- PNLIPRP2 (pancreatic lipase related protein 2 (gene/pseudogene))
- PNLIPRP3 (pancreatic lipase related protein 3)
- PNPLA2 (patatin like domain 2, triacylglycerol lipase)
- PNPLA3 (patatin like domain 3, 1-acylglycerol-3-phosphate O-acyltransferase)
- PNPLA4 (patatin like domain 4, phospholipase and triacylglycerol lipase)

Pathway: triacylglycerol degradation
Identifier: LIPAS-PWY
